# Skeletal Muscle Wasting in Cancer Cachexia

Organism: Homo sapiens
Source: Enrichr library Elsevier Pathway Collection
Set type: genes taking part in a curated pathway
Resource: http://www.transgene.ru/disease-pathways/

Genes (42):
ACVR1B, ACVR2A, ACVR2B, AKT1, BNIP3, CACNA1S, CAPN1, CAPN2, CASP3, CAST, CEBPD, FBXO32, FBXO40, FOXO1, FOXO3, IGF1, IGF1R, IL6, IL6R, IL6ST, IRS1, JAK1, JAK2, MAP1LC3B, MAP3K14,
MSTN, MTOR, NFKBIA, PDPK1, PIK3CA, PIK3R1, SMAD2, SMAD3, SMAD4, STAT3, TGFBR1, TNF, TNFRSF1A, TRADD, TRAF2, TRIM63, TRPV2
